Gene set: TOV-112D
Species: Homo sapiens
Database: Enrichr library DepMap WG CRISPR Screens Sanger CellLines 2019
Set type: genes whose CRISPR knockout reduces the fitness of a cancer cell line
Resource: https://depmap.org/

Genes (638):
PGK1, SLC6A8, VPS54, H2AC25, COG1, MRPL16, LTF, MCL1, CSTF2, LSM10, NDUFB4, COG8, TSEN2, UBA6, VMA12, XYLT2, EIF1AY, KCNJ9, SNRNP48, ZNF608, TRAPPC2L, FBLIM1, MRPS35, SSX5, NDUFC1,
ELP5, TSLIG3B, VPS29, CCDC86, UNC45A, GNB1L, GLE1, DMAC2, PI4KA, COX6A1, ZCRB1, PRDM10, SCAP, KLC2, NIPBL, NDUFS2, PIK3R4, LAMTOR1, HSCB, XAGE3, ELF2, CDIPT, KNTC1, SPNS1, MRPL27,
THOC6, ARFRP1, AIRIM, AP1S2, ORC5, GPRASP3, COQ2, EIF4G1, BCS1L, MRPL45, COG2, ATP1B3, OSBP, YY1, OIP5, MARCHF5, FARS2, FAF2, FNTB, DCTN4, FCGR1A, ZMAT5, DIS3, EIF3K, ALG13,
NARS2, SDHD, EIPR1, MBTPS2, BPTF, ACTR8, DPCD, EXOC1, TUFM, POLR3D, NDUFA9, DDX1, CRLS1, ZNF574, NDUFA8, PTBP1, UVRAG, SNAPIN, MIS18A, HEPN1, NDUFAF1, ZNHIT6, VPS53, TFAM, ZNF382,
TACC3, ZNF622, NAE1, RTTN, SLC25A5, NUP35, SSBP1, HAP1, CCDC107, MRPL19, MRPL18, USP8, MRPS6, YPEL3, WARS2, ISY1-RAB43, SRP14, E4F1, MTG2, SLC38A2, TFAP2D, GFM1, ZNF143, PRP4K, OXA1L,
CDK5RAP3, FAHD2B, F2R, MRPS28, SEC61B, NMT1, CXXC1, RUMY4, RRAGA, IPO7, DPY30, NOL11, ZNF658, DNAJC9, METTL17, FAM168A, RANBP2, TAF8, ISCA1, YJEFN3, MRPS5, WDR7, CHCHD2, PFDN1, HOXA9,
RANBP1, WAPL, VKORC1L1, GPHRA, WDR55, QRSL1, RNF168, TRMT10C, NDUFA3, IQCB1, PTK2, ARPC2, KRTAP12-4, NDUFS5, CFAP20, FECH, BORA, STRADB, GTF2IRD2B, RER1, CTU2, BRI3, VPS41, NDUFB11, MRPL41,
PGS1, NUDCD3, HUWE1, MRPL38, TSR3, EXOC8, PTDSS1, GPHRB, GSTA5, YEATS4, EXTL3, MRPL11, MSTO1, ATP5PO, HIGD1A, TIMM29, STIL, CTNNB1, PAIP1, VPS16, MLST8, SLC7A5, GATB, NSMCE3, ARMC5,
ANLN, ATP5PD, MARS2, MBTPS1, AURKAIP1, MRPL35, ZRANB2, MRPL21, MRGBP, MTFMT, KPNA2, ATG4C, CCDC174, COX5A, EEF1G, IPPK, ACSL3, RLIM, FREY1, OLA1, PA2G4, BUD13, PFN1, RPN2, ZNF511,
NSUN4, NACA, RFWD3, TAF13, HIRA, ACTR1A, RBSN, SCYL1, NDUFC2, FAM91A1, DLST, COA5, DDX3X, CFAP97D1, VARS2, TAF2, PAF1, SUZ12, COX20, NBAS, TRAF3, PIK3C3, RBM10, MCTS1, MED1,
RHOA, SEC16A, BCL2L12, CELSR2, LENG8, ALG10B, ATP5MGL, GTPBP8, ATXN7L3, SSX3, XPOT, CRIPTO, VPS33A, CXCL2, ZNF212, TMEM126B, PGRMC2, UQCRQ, MIOS, ACIN1, H2AC18, RPL26L1, PAXBP1, VPS39, ACLY,
CNOT1, GET4, FAM25A, GTF2H4, NKAPD1, COG4, MRPL55, MPRIP, ID2, RTN4IP1, NGRN, NUTM2F, HMGB3, VPS37A, CEP55, NFRKB, MRPL32, CTU1, BTF3, CDK12, CYCS, GTSE1, TRIM37, GEMIN2, PRDX1,
TTF2, SPOP, GLRX3, TIMM50, GTF2H3, AGAP6, NKAPL, TWNK, RARS2, RBM48, TEFM, PDCD6IP, ZNF730, NOTCH2NLA, EAPP, RNF4, EZH2, PARS2, CCNB1, TMEM258, PSMD8, NDUFA10, NOP53, EHMT2, PRORP,
MRPL39, DYNLL1, MANF, H2AC20, MRPL54, OSTC, MRPS27, DRD5, PAPOLA, NDUFB8, NOP2, GTF3C3, ZNHIT1, NDUFA5, ENDOG, DHX30, FAM204A, MRPL10, TADA2B, CLASRP, TARS2, VPS13D, ARL1, CENATAC, MRPL48,
MRM2, KRTAP5-8, FXN, FERMT2, TOE1, IFNL2, CPSF4, PTTG2, TELO2, RPN1, NAA38, CHCHD1, NDUFA11, GOLT1B, HIKESHI, TRA2B, POLR2M, PPP1R14B, MATN4, ANXA8L1, NDUFAB1, FRG2C, THAP11, FAM50A, DDX28,
MED8, TOR1AIP2, ELP2, MRPL15, SRF, RTEL1, AK2, CEP85, RPS19BP1, COX6C, PDSS1, MRPL20, TMEM50B, ST3GAL1, ATL2, NDUFB7, YWHAZ, SFSWAP, MRPL23, CENPT, CDS2, GLRX5, RTRAF, CEPT1, MRPS23,
NDOR1, F8A3, RPP25L, MICOS10, RNF8, H2BC18, RPL36AL, HIGD2A, PSMC5, AK4, AIFM1, PRUNE1, CHD8, USB1, GABPB1, GET3, USE1, ATP5PF, POLRMT, WDR74, SASS6, NDUFS8, TRMT6, COXFA4, GCSH,
SUGT1, LGALS9, ARL4A, DHX35, CWC25, FNBP4, CDIN1, VPS35, TXNRD1, TRIM49, CKS2, UTP3, ZNF236, RBM33, NECTIN4, MRPS11, GTF3C5, DIDO1, LRRC37A3, MNAT1, WBP4, TTF1, PDE12, KAT5, MRPL14,
TRAF2, WDR24, GSTA1, TIMM23, WDR59, PYURF, MRPS18C, MTO1, TRAPPC13, CSTF1, ZNRD2, RASSF4, BAK1, NUMA1, MRPL17, NELFE, MRPL9, CYC1, GAR1, RSPH9, COX6B1, TAF5, POLG, NDUFB1, RHOC,
OSBPL11, MIS18BP1, DROSHA, SLC25A38, TRAIP, RMND1, MRPS24, MRPS25, KRTAP5-3, PHIP, GTF3C4, VHL, HSPD1, USP36, RPUSD4, YARS2, MRPL28, ATAD5, INTS10, UQCRC2, TSEN34, TAMM41, CAMLG, COQ3, MRPL22,
FLCN, SCGB1C1, TMX2, PTCD3, NDUFAF4, CHORDC1, TOMM70, NDC1, GLTP, NDUFA6, MRPL46, ATP13A1, DDA1, KDM8, GET1, UQCRC1, MTPAP, SCO2, EED, LRPPRC, MRPL50, MRPS18A, MRPL37, FDX1, HAPLN2,
LIN54, TMEM242, CHTF18, MRPS17, PTMS, MCMBP, TSEN54, MED29, ATP2B1, ZWILCH, PGAM1, FDXR, ARPC3, POLR1G, DOHH, VTI1B, PPRC1, SHOC2, MRPS22, MRPL58, MRPL3, MTIF2, SIGLEC11, NDUFS1, TOMM20,
CCNL1, HEATR3, TUBB2B, DMAC1, TCERG1, ATP5MC2, RAB35, HUS1, ATP5F1B, RTCB, KRTAP4-8, BTAF1, CTDNEP1, RCC1L, NME6, PRAC1, CUL2, SOD2, AARS2, RAB1A, INTS5, GPR61, PRB1, ZBTB2, SLC25A26,
POM121, DDX42, PSMG1, MRPL44, EMC3, ATP5ME, ZNF285, ZRSR2, LAMTOR2, TLK2, COG7, MRPS33, LRRK2, FTSJ3, MRPS26, ISCA2, OGDH, VEZT, PTPMT1, DHX33, NDUFS7, MRPL24, KTI12, BMF, MOCS3,
PPIE, ASH2L, MRPS2, EXOC2, NAA25, NDUFA13, CMTR1, EXOSC10, NASP, MED26, SMS, THG1L, UQCR11, ATP5PB, UBA3, RAB1B, MRPS34, KRT86, PRPF39, UQCRB, SRPRB, SNRPC, HSD17B10, COG3, H2AC12,
NELFA, TIMM22, TFB2M, MOB4, INTS15, HSP90B1, TAF1D, POU2F1, MRPS30, MRPL43, USP7, ITGAV, XRN1
